# GOBP_REGULATION_OF_PROGRAMMED_CELL_DEATH

Organism: Homo sapiens
Source: MSigDB 2026.2.Hs, GO biological process

regulation of programmed cell death

Members (1376):
ABL1, ACAA2, ACER2, ACER3, ACIN1, ACKR3, ACLY, ACSL4, ACSL5, ACTB, ACTL6A, ACTN1, ACTN2, ACTN3, ACTN4, ACVR1, ACVR1C, ADAM17, ADAM8, ADAMTSL4, ADCY10, ADGRG1, ADIPOQ, ADNP, ADORA1,
ADORA2A, ADPRS, ADRB1, ADRB2, AGAP2, AGT, AGTR2, AHCYL1, AHI1, AIFM1, AIFM2, AKAP12, AKR1A1, AKR1C3, AKT1, AKT1S1, AKT2, AKT3, ALDH7A1, ALK, ALOX12, ALPK2, AMBRA1, AMIGO2, ANG,
ANGPT1, ANGPT4, ANGPTL4, ANKLE2, ANKRD1, ANKRD13C, ANO6, ANP32A, ANP32B, ANP32CP, ANP32E, ANXA1, ANXA4, ANXA5, APAF1, APBB1, APC, APEX1, API5, APIP, APOE, APOH, APP, AQP1, AR,
ARAF, AREL1, ARF4, ARG2, ARHGAP10, ARHGDIA, ARHGEF2, ARHGEF7, ARL6IP1, ARL6IP5, ARMC10, ARMCX5-GPRASP2, ARNT2, ARRB1, ASAH1, ASAH2, ASCL1, ASNS, ATAD3A, ATAD5, ATF3, ATF4, ATF5, ATF6, ATG5,
ATG7, ATM, ATOX1, ATP13A2, ATP5IF1, AURKB, AVEN, AVP, AXL, AZU1, BABAM2, BACE1, BAD, BAG1, BAG3, BAG4, BAG5, BAG6, BAK1, BARD1, BAX, BBC3, BCAP31, BCAR1, BCL10,
BCL2, BCL2A1, BCL2L1, BCL2L10, BCL2L11, BCL2L12, BCL2L13, BCL2L14, BCL2L15, BCL2L2, BCL3, BCL6, BCLAF1, BDNF, BECN1, BEX2, BEX3, BFAR, BID, BIK, BIN1, BIRC2, BIRC3, BIRC5, BIRC6,
BIRC7, BIRC8, BLID, BMF, BMP2, BMP4, BMP5, BMP7, BNIP1, BNIP2, BNIP3, BNIP3L, BOK, BRAF, BRCA1, BRD8, BRMS1, BTG1, BTG2, BTK, C1QBP, C3orf38, C8orf17, CA3, CAAP1,
CALHM2, CALR, CAMK2A, CAMK2D, CAMP, CAPN2, CAPN3, CARD10, CARD11, CARD14, CARD16, CARD17P, CARD18, CARD6, CARD8, CARD9, CARM1, CARTPT, CASP1, CASP10, CASP12, CASP14, CASP2, CASP3, CASP4,
CASP5, CASP6, CASP7, CASP8, CASP9, CAST, CAT, CAV1, CBL, CBS, CBX4, CCAR1, CCAR2, CCL19, CCL2, CCL21, CCL3, CCL5, CCND2, CCNL1, CCNL2, CCR5, CCR7, CD160, CD27,
CD274, CD28, CD38, CD3E, CD3G, CD40, CD40LG, CD44, CD74, CDH5, CDK1, CDK11A, CDK11B, CDK19, CDK5, CDK5R1, CDKN2A, CDKN2D, CDSN, CEACAM5, CEACAM6, CERKL, CFL1, CFLAR, CHD8,
CHL1, CIAPIN1, CIB1, CIDEA, CIDEB, CITED1, CITED2, CLCF1, CLEC5A, CLIP3, CLN3, CLU, CNTF, CNTFR, COMP, COPS5, CPEB4, CRADD, CREB1, CREB3, CREB3L1, CRIPTO, CRLF1, CRYAA, CRYAB,
CRYBA1, CSF1R, CSF2, CSNK2A1, CSNK2A2, CSRNP3, CTH, CTLA4, CTNNB1, CTNNBL1, CTSB, CTSD, CUL1, CUL4A, CUL4B, CX3CL1, CX3CR1, CXCL10, CXCL12, CXCR3, CYLD, CYP1B1, DAB2, DAB2IP, DAD1,
DAG1, DAPK1, DAPK2, DAPK3, DCAF10, DCUN1D3, DDAH2, DDB1, DDIAS, DDIT3, DDR2, DDRGK1, DDX19A, DDX20, DDX3X, DDX42, DEDD, DEDD2, DEPTOR, DFFA, DHCR7, DHRS2, DIABLO, DIPK2A, DKK1,
DKKL1, DLC1, DLG5, DLL1, DMAP1, DNAJA1, DNAJA3, DNAJC3, DNM2, DNMT1, DPP8, DPP9, DSG2, DSTYK, DUSP1, DUSP6, DYNAP, DYRK3, E2F1, E2F3, EBI3, ECSCR, ECT2, EDN1, EDNRB,
EEF1E1, EEF2K, EGFR, EGLN1, EGLN2, EGLN3, EGR1, EGR3, EIF2AK3, EIF2B5, EIF2S1, EIF5A, EMILIN2, EN1, EN2, ENDOG, ENO1, ENSG00000274276, EP400, EPC1, EPC2, EPHA7, EPO, ERBB2, ERBB3,
ERBB4, ERCC3, ERCC5, ERFE, ERP29, ESR1, ETS1, EVI2B, F2R, F3, FADD, FAF1, FAIM, FAIM2, FAM162A, FANK1, FAP, FAS, FASLG, FATE1, FBH1, FBXL18, FBXL7, FBXO10, FBXO7,
FBXW7, FCAR, FCGR2B, FCMR, FEM1B, FFAR4, FGA, FGB, FGF2, FGF20, FGFR2, FGG, FHL2, FIGNL1, FIS1, FLCN, FLNA, FLT3, FLT4, FMN2, FMR1-AS1, FNIP1, FOXA1, FOXA2, FOXB1,
FOXE3, FOXL2, FOXO1, FOXO3, FOXP1, FRZB, FSTL1, FTH1, FXN, FYN, FZD1, FZD3, FZD9, G0S2, G2E3, G6PD, GADD45A, GADD45B, GADD45G, GAL, GAS1, GAS6, GATA1, GATA2, GATA3,
GATA4, GATA6, GCG, GCLC, GCLM, GDF5, GDNF, GHITM, GHRL, GHSR, GLO1, GLS2, GMEB1, GNAI2, GNRH1, GOLPH3, GPER1, GPI, GPLD1, GPR35, GPRASP3, GPX1, GPX4, GRAMD4, GREM1,
GRIA4, GRID2, GRIK2, GRINA, GRK5, GRM4, GRN, GSDME, GSK3A, GSK3B, GSN, GSTP1, GZMA, HAND2, HAX1, HCAR2, HCK, HCLS1, HDAC1, HDAC2, HDAC3, HERPUD1, HGF, HIF1A, HIGD1A,
HIGD2A, HIP1, HIP1R, HIPK3, HLA-G, HMGA2, HMGB1, HMGN5, HMOX1, HNF1A, HNRNPK, HOXA5, HPGD, HPN, HRG, HRK, HS1BP3, HSP90AA1, HSP90B1, HSPA1A, HSPA1B, HSPA5, HSPA8, HSPA9, HSPB1,
HSPB2, HSPB6, HSPD1, HSPG2, HTATIP2, HTR2A, HTR2B, HTRA1, HTRA2, HTRA4, HTT, HYAL2, HYOU1, HYPK, IAPP, ICAM1, ID3, IDO1, IER3, IER3IP1, IFI6, IFIT2, IFIT3, IFNB1, IFNG,
IFT57, IGF1, IGF1R, IGF2R, IGFBP3, IHH, IKBKG, IKZF3, IL10, IL12A, IL12B, IL13, IL15, IL15RA, IL1A, IL1B, IL2, IL27, IL27RA, IL2RB, IL2RG, IL31RA, IL4, IL6, IL6ST,
IL7, IL7R, ING2, ING3, ING4, ING5, INHBA, INS, IP6K2, IRF3, IRF5, IRF7, IRF8, IRS2, ISL1, ITCH, ITGA1, ITGA4, ITGA5, ITGA6, ITGAV, ITGB1, ITGB3, ITM2C, ITPR1,
JAK2, JAK3, JMY, KANK2, KAT2B, KAT5, KATNB1, KCNB1, KCNMA1, KCTD10, KDM1A, KDM2B, KDR, KHDC3L, KHDRBS1, KIF14, KLF11, KLF4, KLHL20, KNG1, KRAS, KRIT1, KRT18, KRT8, LACRT,
LAMA1, LAMP2, LAMTOR5, LAPTM5, LARGE1, LATS1, LATS2, LCK, LCMT1, LCN2, LEF1, LEP, LGALS1, LGALS13, LGALS16, LGALS2, LGALS3, LGALS9, LGALS9B, LGALS9C, LGMN, LIG4, LILRB1, LPAR1, LRP2,
LRP6, LRP8, LRRK2, LTA, LTB, LTBR, LTF, LTK, LYN, LYPD3, MADD, MAEA, MAG, MAGEA3, MAGEA4, MAGED1, MALT1, MAP2K1, MAP2K5, MAP3K10, MAP3K11, MAP3K20, MAP3K5, MAP3K7, MAP3K9,
MAP4K4, MAPK7, MAPK8, MAPK8IP1, MAPK8IP2, MAPK8IP3, MAPKAP1, MARCHF7, MARK4, MAZ, MBTD1, MCL1, MCU, MDK, MDM2, MDM4, MEAF6, MECOM, MED1, MEF2C, MELK, MERTK, MET, MFN2, MGMT,
MICAL1, MIEN1, MIF, MIR1-1, MIR101-1, MIR103A1, MIR106B, MIR107, MIR125A, MIR126, MIR132, MIR133A1, MIR137, MIR138-1, MIR140, MIR142, MIR145, MIR146A, MIR15A, MIR15B, MIR16-1, MIR17, MIR181B1, MIR181C, MIR182,
MIR186, MIR195, MIR199A1, MIR19A, MIR19B1, MIR200A, MIR200B, MIR204, MIR20A, MIR21, MIR210, MIR212, MIR214, MIR22, MIR221, MIR222, MIR223, MIR23A, MIR24-1, MIR26B, MIR27A, MIR27B, MIR28, MIR29A, MIR29B1,
MIR29C, MIR30B, MIR30E, MIR320A, MIR34A, MIR361, MIR375, MIR449A, MIR4516, MIR451A, MIR485, MIR495, MIR590, MIR675, MIR92A1, MIR98, MIRLET7B, MIRLET7F1, MLLT11, MLST8, MMP2, MMP9, MNAT1, MNDA, MOAP1,
MORF4L1, MORF4L2, MPO, MPV17L, MRE11, MRGBP, MSH2, MSX1, MT3, MTCH1, MTCH2, MTDH, MTNR1B, MTOR, MUC1, MUTYH, MYB, MYBBP1A, MYC, MYCNOS, MYDGF, MYO18A, NAA35, NAA38, NACA,
NACC2, NAE1, NAIP, NAT8B, NCK1, NCK2, NCKAP1L, NCOA1, NDNF, NDUFA13, NET1, NEURL1, NEUROD1, NF1, NF2, NFATC4, NFE2L2, NFKB1, NGF, NGFR, NHERF1, NHSL2, NIBAN2, NKX2-5, NKX2-6,
NKX3-1, NLRC4, NLRP1, NLRP2B, NME1, NME2, NME5, NOC2L, NOD1, NOD2, NOL3, NONO, NOP53, NOS1, NOS3, NOTCH1, NOTCH2, NPC1, NPM1, NPPC, NPY5R, NQO1, NR1H4, NR4A2, NRBP2,
NRG1, NRP1, NSMF, NTF3, NTF4, NTRK1, NTRK2, NTSR1, NUAK2, NUGGC, NUP62, NUPR1, OGT, OLFM1, OMA1, OPA1, OPN3, ORMDL3, OSR1, P4HB, PA2G4, PAGE4, PAK2, PAK4, PANO1,
PARK7, PARL, PARP1, PAWR, PAX2, PAX7, PAX8, PCGEM1, PCK2, PCSK9, PDCD10, PDCD4, PDCD5, PDCD6, PDE1A, PDE3A, PDPK1, PDPN, PEA15, PELI1, PELI3, PEPD, PERP, PF4, PHB1,
PHB2, PHIP, PHLDA1, PHLDA2, PHLDA3, PHLPP1, PIAS1, PIAS4, PIDD1, PIK3CA, PIK3CB, PIK3CD, PIK3R1, PIK3R3, PIM1, PIM2, PIM3, PINK1, PIP, PIP5KL1, PITX3, PKHD1, PLA2G1B, PLA2G3, PLA2R1,
PLAUR, PLCG1, PLEKHN1, PLK1, PLK2, PLK3, PLK5, PLSCR3, PLXND1, PMAIP1, PML, PNMA1, PNMA2, PNMA3, PNMA5, PNN, POR, POU3F3, POU3F4, POU4F1, POU4F2, PPARA, PPARD, PPARG, PPARGC1A,
PPEF1, PPEF2, PPIA, PPID, PPIF, PPP1R10, PPP1R13B, PPP2R1B, PPP5C, PPT1, PRAME, PRAMEF1, PRAMEF10, PRAMEF11, PRAMEF12, PRAMEF13, PRAMEF14, PRAMEF15, PRAMEF17, PRAMEF18, PRAMEF19, PRAMEF2, PRAMEF20, PRAMEF22, PRAMEF25,
PRAMEF26, PRAMEF27, PRAMEF33, PRAMEF4, PRAMEF5, PRAMEF6, PRAMEF7, PRAMEF8, PRAMEF9, PRAP1, PRDM11, PRDM9, PRDX2, PRDX3, PRDX5, PRELID1, PRKAA1, PRKAA2, PRKCA, PRKCB, PRKCD, PRKCG, PRKCH, PRKCI, PRKCQ,
PRKCZ, PRKD2, PRKDC, PRKN, PRLR, PRMT1, PRNP, PROC, PRODH, PROK2, PRR5, PRR7, PSAT1, PSEN1, PSMC5, PSMD10, PSME3, PTCRA, PTGIS, PTGS2, PTK2, PTK2B, PTMA, PTMS, PTPA,
PTPMT1, PTPN1, PTPRZ1, PTRH2, PTTG1IP, PYCARD, PYCR1, QARS1, QRICH1, RACK1, RAD21, RAF1, RAMP2, RAPGEF2, RARA, RARG, RASA1, RASSF2, RASSF6, RB1, RBCK1, RBM25, RBM5, RBX1, RELA,
REST, RET, RETREG1, RFFL, RGCC, RHBDD1, RHOB, RICTOR, RILPL1, RIPK1, RIPK2, RIPK3, RNF122, RNF144B, RNF157, RNF183, RNF34, RNPS1, RORC, RPL26, RPS3, RPS3A, RPS6, RPS6KA1, RPS6KA2,
RPS6KA3, RPS6KB1, RPS7, RRP1B, RSL1D1, RTKN, RTN4, RUVBL1, RUVBL2, RXFP2, RYBP, S100A8, S100A9, S100B, SAP18, SARM1, SAV1, SC5D, SCG2, SCIN, SCRIB, SCRT2, SCX, SELENOS, SEMA3E,
SEMA4D, SEMA5A, SEPTIN4, SERPINB13, SERPINB2, SERPINB3, SERPINB9, SERPINE1, SET, SFPQ, SFRP1, SFRP2, SFRP4, SGMS1, SH3RF1, SH3RF2, SH3RF3, SHC1, SHH, SIAH1, SIAH2, SIGMAR1, SIK1, SIRT1, SIRT2,
SIRT4, SIRT5, SIX1, SIX4, SKP1, SKP2, SLC1A1, SLC25A1, SLC25A27, SLC25A4, SLC25A5, SLC27A4, SLC35F6, SLC39A7, SLC7A11, SLC7A5, SLC9A1, SLIT2, SLK, SMAD3, SMAD4, SMAD5, SMAD6, SMG9, SMPD1,
SMURF2, SNAI1, SNAI2, SNCA, SND1, SNX6, SOCS2, SOCS3, SOD1, SOD2, SON, SOX10, SOX4, SOX8, SOX9, SP1, SP100, SPATA2, SPDEF, SPHK1, SPHK2, SPRY2, SPTLC1, SQSTM1, SRC,
SRPK2, SRSF6, ST3GAL1, ST8SIA2, STAT1, STAT3, STIL, STK17A, STK17B, STK26, STK3, STK4, STPG1, STUB1, STX4, STYXL1, SUPV3L1, SYVN1, TAF6, TAF9, TAF9B, TARDBP, TAX1BP1, TBX1, TBX20,
TBX3, TCF7L2, TCTN3, TEK, TENT5B, TERT, TFAP2A, TFAP2B, TFAP4, TFPT, TFRC, TGFB1, TGFB2, TGFB3, TGFBR1, TGM2, THBS1, TIA1, TIGAR, TIMP1, TIPE1, TIPE2, TIPE3, TJP1, TLE1,
TLE5, TLR4, TLR6, TM7SF3, TMBIM1, TMBIM4, TMBIM6, TMC8, TMEM109, TMEM14A, TMEM161A, TMEM164, TMEM196, TMEM215, TMIGD1, TNF, TNFAIP3, TNFAIP8, TNFRSF10A, TNFRSF10B, TNFRSF12A, TNFRSF18, TNFRSF1A, TNFRSF1B, TNFRSF25,
TNFRSF6B, TNFRSF8, TNFSF10, TNFSF11, TNFSF12, TNFSF14, TNFSF15, TNFSF18, TNFSF9, TNIP2, TOMM70, TOP2A, TOPORS, TOX3, TP53, TP53BP1, TP53BP2, TP63, TP73, TPD52L1, TPT1, TPT1P8, TRADD, TRAF1, TRAF2,
TRAF3, TRAF4, TRAF5, TRAF6, TRAF7, TRAP1, TREM2, TRIAP1, TRIM2, TRIM24, TRIM32, TRIM35, TRIM39, TRRAP, TSC22D1, TSC22D3, TSLP, TSPO, TXNDC12, TXNDC5, TXNIP, TYRO3, UBB, UBD, UBE2Z,
UBQLN1, UCN, UCP2, UFM1, UNC13B, UNC5B, UNG, URI1, USP17L1, USP17L10, USP17L11, USP17L12, USP17L13, USP17L15, USP17L17, USP17L18, USP17L19, USP17L2, USP17L20, USP17L21, USP17L22, USP17L24, USP17L3, USP17L4, USP17L5,
USP17L6P, USP17L7, USP17L8, USP18, USP27X, USP36, USP40, USP42, UTP11, VCP, VDAC1, VEGFA, VEGFB, VHL, VNN1, VPS54, VPS72, VSTM2L, VTCN1, WFS1, WNK3, WNT1, WNT10B, WNT16, WNT5A,
WT1, WWOX, XBP1, XIAP, XPNPEP1, YAP1, YBX3, YEATS4, YME1L1, YWHAZ, ZBP1, ZBTB7A, ZC3H12A, ZC3H8, ZDHHC17, ZFAND6, ZFP36, ZFP36L1, ZMYND11, ZNF16, ZNF268, ZNF304, ZNF385A, ZNF622, ZNF830,
ZPR1

Exact source: GO:0043067
